Organism: Mus musculus
Source: Gene Ontology annotations
Aspect: cellular component
Evidence codes: IBA biological aspect of ancestor; IEA electronic annotation; ISO sequence orthology; NAS non-traceable author statement

Genes annotated directly (2):
- Tdrd3 (tudor domain containing 3): part of, NAS PMID:23912945; IBA; ISO
- Top3b: part of, NAS PMID:23912945; IEA; ISO

GO term: DNA topoisomerase III-beta-TDRD3 complex
A protein complex that has DNA topoisomerase type I and RNA topoisomerase activities.
Identifier: GO:0140225
Synonyms: Top3-beta-TDRD3 complex
Parent terms: is a protein-containing complex
